SCC4
Homo sapiens, Harmonizome dataset CCLE Cell Line Gene Expression Profiles

Human squamous cell carcinoma cell line; established from the squamous cell carcinoma of the tongue from a 55-year-old man after radio- and chemotherapy in 1980. (BRENDA Tissue and Enzyme Source Ontology, BTO_0003775)

Set type: cell line
Association: gene-cell line associations by differential expression of gene across cell lines
Measurement: gene expression by microarray

High expression (226):
PILRB, CMC4, ZNF655, GJB5, CLXN, PPP1R35, GJB3, KHDC1L, DICER1, TMEM41A, IRX4, DBF4, DHCR7, RNF121, TAFAZZIN, SPACDR, TRIP11, POP7, SLC13A2, LOC574538, ZKSCAN5, BUD31, A2ML1, BRCC3, NGB,
ZKSCAN1, PTHLH, TMEM204, DMTF1, GABRE, PSEN1, LAMC2, ZNHIT1, FBXL18, COA4, LOC145474, ZSCAN25, TMEM179B, RDH11, EPHB4, COL17A1, LOC100506548, FGFBP1, EGFR, BRMS1, ZNF789, MED6, ZSCAN21, GANAB, MROH2A,
RELT, MIB2, FOXH1, SACK1C, CFAP52, C9, OR8G2P, KRT31, PLAC1, SERPINH1, BCL2L10, LMTK2, CLDN12, RBM48, FOLR3, TMEM44, AFAP1L1, VBP1, TSKS, C1orf74, NUMA1, ZBED8L, CD14, SMURF1, FAM3A,
TMEM260, PRSS54, TMED10, GRK1, TRIM56, ADRB2, DNAH3, GPR39, HSD17B3, DDX24, PAAF1, CT62, ERO1A, C3, TMEM109, CYP3A7, MIR205HG, LAMB3, TNNI2, COA8, POMT2, FST, SLC12A9, TRIM4, CLTC-IT1,
LGI4, GIGYF1, C11orf16, PLD5, TREM2, SRY, CAB39, ALOX15B, BAIAP2L1, TGM4, KRTDAP, BLCAP, CCDC127, LMAN2L, ANAPC15, PNLIPRP3, PIK3R4, DKC1, INPPL1, JAG2, SCGB1A1, H4C7, MTCP1, LPCAT4, IL20,
ANKIB1, LAMTOR1, PLEKHG3, RIMS2, CXCL10, BCAP31, FXYD5, SCD5, CKM, SSPN, DNASE1L1, KRT14, NT5DC4, PDZD2, SRPK3, FAT2, SLC13A5, IL36R, NEMF, GM2A, TECPR2, KRIT1, GPR87, MARK3, FADD,
TNFRSF10A, RPL28, ARPC1A, IGF2BP2, CARS2, KLK9, ITPK1-AS1, GNB2, IGF2BP2-AS1, EFNB2, OSR2, TTLL5, ADORA2B, PCNX4, XDH, LPAR3, IRF6, MTERF1, TMEM216, TP53TG1, ALS2CL, LINC01587, NCF2, RBMXL2, ATP1B3,
IL36G, SEM1, ARHGEF17, GTPBP10, SLC7A8, SIPA1L1, GOLGA5, MIR205, CLN5, FXYD1, ACER3, SERPINB4, PIGV, BCAR3, FOXE1, CHTF18, CTTN, RAET1E, AKT1, MSLN, MELTF-AS1, NKX2-3, SAMD4A, VPS50, COXFA4L2,
KRT6B, DLK2, ANO1, CLDN1, SERPINB5, ACVR1C, RPS20, DSC3, PCNX2, HMGA2, SIX4, FASTKD3, PPFIA1, KCNJ15, PTGS2, TMEM39A, LY6D, PRKCSH, LDLR, ALG3, TMEM187, GALC, TNFRSF10D, TP53AIP1, SOX15,
SOX18

Low expression (352):
SPACA1, DOC2A, S100G, RHOT1, KIR2DL4, CDK20, DCPS, TRBV24-1, PHF12, NXNL2, HECTD4, TAOK1, UFC1, VAMP7, VMA12, GOSR1, BLTP3B, KLHDC4, COPRS, RND2, PSMD11, USP30, ERAL1, SLC51B, PAGE1,
NSRP1, SUZ12, TAC4, WDPCP, STK32C, FOXK2, IL19, XTBD1, HAP1, NECTIN3-AS1, CA7, SOFU1, CXorf58, ACP1, LINC01561, LOC100128840, CFAP95, ACBD5, SNAPIN, C14orf180, TEFM, NARF, CRLF3, HSPB6, WDR45B,
FN3KRP, PCDHAC2, HTRA2, TIMCC, MYO1A, SCN2B, NAXE, CIROZ, AKAP6, UBE2B, SNX4, CDK5, UBE2NL, PMPCB, RBM15B, LOC283194, MPDU1, ROBO2, POLDIP2, IFT20, GAD2, GPRC5D, UBE2D4, HEATR9, ELK1,
EXOC6, GPD1L, FLJ41757, ZSWIM5, ANKRD23, ARHGAP27P1, ASNSD1, RNF14, TBCD, CAPZA2, SPAG5-AS1, SPINT3, C1QTNF4, ZBED3, MAGEA4, PDHB, BFSP2, FOXN1, C21orf91-OT1, AAMDC, GALK1, DNAAF8, C1QC, APOBEC3D, ZNF821,
FSHR, MRPS27, GPSM1, SRRM3, UTP6, CCDC7, ZNF70, NDUFS2, BRPF3, IFNAR1, TRIM42, MAP6, CROCCP3, NUFIP2, ZNF207, KCNMB1, PEX26, ARNT, ENSA, EFR3B, C2orf81, GABRR2, ZMAT5, MGC2889, SNED1,
BARX2, NLK, SCRN3, ZNF792, DAB1, RIMS4, SLC25A20, ZC3H10, ZKSCAN2, DEDD, ISCA1, SHPK, HTR2A, CAPN5, ABI2, SNX22, CCL18, HIBCH, CPA6, LRRC66, ARMC10, TEKT3, RNF215, MESP1, VPS29,
KIR2DS4, COX7A2L, WDR4, RPRD2, MYEOV, NONO, CD34, TADA2A, CLDN2, CFAP36, VCF1, CRIPT, MINDY1, HHIP, NMUR2, KLB, SLC17A7, FAAP100, SLC6A5, LST1, OTC, HAX1, KRTAP17-1, TMEM126A, CRYZL1,
ANKRD45, SLC25A35, EXOC7, TSPAN16, TUB, MAIP1, OGFOD3, LIN7A, GRM8, SLC25A34, MDH1, SPMIP3, GPN3, KCTD2, WWTR1-AS1, HAND2, DNAJC5G, VASH1, VPS72, FECH, TMC1, ENTREP2, COMMD5, ESYT1, PLAC8L1,
MRPL19, C12orf43, HDAC8, CRABP1, ACAT1, CHRND, TAS2R41, DMXL1, SYT9, TREX2, SMIM11, CRADD, BTBD9, PLEKHA3, LOC100505478, ALDOC, TGM7, KLK14, AMH, LOC100506368, CUL2, GRB2, TNFAIP1, MPV17L, ZNF783,
DNASE2B, C17orf75, WNK2, USP27X, HLA-DQB2, VPS28, MRGPRG-AS1, ZNF687, YY1AP1, NIT1, BORCS5, RIBC1, ARPIN, TADA1, GIT2, RBBP7, SYNRG, SLC1A4, AR, DNAJC28, DIABLO, SRCIN1, UNC119B, ARMC7, PCBD2,
CAT, RNF214, C8B, KLHDC7A, AQP11, SSTR3, USF1, LRRC72, EMX1, DTWD2, LAMTOR2, HNF1A, C2orf69, UBE3A, LOC100049716, HSPA9, SERPINA10, SNRNP27, COX6A2, HACL1, TTLL6, SIGLEC6, HCG22, C12orf57, MMD2,
ADAM11, PROZ, TRIM24, ZNF253, CCDC43, TRIML1, GPAT4, AGR3, KIR2DL3, SCGB1D1, CIRBP-AS1, CCL2, PIP5K1B, PRELP, PRR23E, C5orf24, LRRC37B, CCDC22, PSMB4, ACOX1, CCDC112, CD300C, AGTPBP1, C16orf78, RFX5,
C6orf118, RABIF, RABEP1, ACACB, MYL1, LINC00028, ZNF491, STAU2, ASB16-AS1, CORO2B, RGSL1, SLC25A19, KIAA1755, MPC2, PCDHB11, C11orf71, FBXO22, MED12, KLK2, PPIP5K2, NR1I3, PRKAR1B, COL9A1, COMMD1, THTPA,
FAM178B, NFU1, VPS26C, C3orf62, SUMO4, ZNF582, ATP5PF, ISOC1, GSX1, LOC100506498, GTSF1, DENR, REPIN1, CCDC125, ZC3HC1, ZPBP2, COL11A2, NOPCHAP1, PDLIM3, LOC100507351, TDRD10, CPB2, KPNA5, POU3F3, ENHO,
PCBP1, MRPL39
